Compounds and their targets, Probes & Drugs
Organism: Homo sapiens

CAY10594: PLD1 (biochemical pActivity 5.29; cellular pActivity 6.0); PLD2 (biochemical pActivity 6.85; cellular pActivity 6.96)
US9127005, P2C: PLD1 (biochemical pActivity 5.64)
VU0364739: PLD1 (biochemical pActivity 5.82; cellular pActivity 5.82); PLD2 (inhibitor; biochemical pActivity 7.7; cellular pActivity 7.7)
ML272: PLD1 (biochemical pActivity 7.1; cellular pActivity 7.68); PLD2 (biochemical pActivity 6.62; cellular pActivity 6.42)
ML-299: PLD1 (biochemical pActivity 8.22; cellular pActivity 7.31); PLD2 (biochemical pActivity 7.7; cellular pActivity 7.17)
US9127005, P2B: PLD1 (cellular pActivity 5.16)
VU0359595: PLD2 (biochemical pActivity 5.19; cellular pActivity 5.19); PLD1 (biochemical pActivity 8.43; cellular pActivity 8.43)
US9453017, 2: PLD2 (biochemical pActivity 5.96; cellular pActivity 5.19); PLD1 (biochemical pActivity 7.82; cellular pActivity 8.43)
VU0285655-1: PLD2 (biochemical pActivity 6.35)
ML395: PLD2 (biochemical pActivity 6.44)
HALOPEMIDE: PLD2 (biochemical pActivity 6.51; cellular pActivity 5.86); PLD1 (inhibitor; biochemical pActivity 6.66; cellular pActivity 7.68); DRD2 (biochemical pActivity 8.15)
US9127005, P0L: PLD2 (cellular pActivity 6.16); PLD1 (cellular pActivity 6.7)
PD128368: PLD2 (cellular pActivity 6.43); PLD1 (cellular pActivity 7.92)
VU69: PLD2 (inhibitor; biochemical pActivity 6.03; cellular pActivity 5.89); PLD1 (inhibitor; biochemical pActivity 7.34; cellular pActivity 7.65)
FIPI: PLD2 (inhibitor; biochemical pActivity 7.77; cellular pActivity 6.52); PLD1 (inhibitor; biochemical pActivity 8.02; cellular pActivity 9.0)
TRANEXAMIC ACID: PLG (binding agent, inhibitor; biochemical pActivity 4.94; drug target); PLAT (biochemical pActivity 5.47)
Aprotinin: PLG (binding agent; biochemical pActivity 6.8)
BMY-44621: PLG (biochemical pActivity 4.39); F2 (biochemical pActivity 5.8); PRSS1 (biochemical pActivity 5.14)
PD179575: PLG (biochemical pActivity 4.89); PLAU (biochemical pActivity 6.55); PLAT (biochemical pActivity 4.62)
KVD-001: PLG (biochemical pActivity 5.46); KLKB1 (biochemical pActivity 7.66); PRSS1 (biochemical pActivity 4.97)
Hydroxygenkwanin: PLG (biochemical pActivity 5.64)
ZK824859: PLG (biochemical pActivity 5.88); PLAT (biochemical pActivity 5.8); PLAU (biochemical pActivity 7.1)
D-Val-Leu-Lys-pNA: PLG (biochemical pActivity 6.28)
ONO-3307: PLG (biochemical pActivity 6.51)
BAY-237: PLG (biochemical pActivity 7.68)
Bicine: PLG (inhibitor)
Poloxin: PLK1 (biochemical pActivity 4.53; cellular pActivity 5.32); PLK2 (biochemical pActivity 4.06; cellular pActivity 4.73); PLK3 (cellular pActivity 4.27)
PD062573: PLK1 (biochemical pActivity 5.0); PLK3 (biochemical pActivity 4.68); THRB (biochemical pActivity 4.92)
BTO-1: PLK1 (biochemical pActivity 5.05); MTOR (cellular pActivity 4.73)
rac-CCT 250863: PLK1 (biochemical pActivity 5.08); NEK2 (biochemical pActivity 7.14)
PD172731: PLK1 (biochemical pActivity 5.25); BRD4 (biochemical pActivity 6.55; cellular pActivity 6.55)
PD172727: PLK1 (biochemical pActivity 5.29); BRD4 (biochemical pActivity 6.46; cellular pActivity 6.46)
PD172733: PLK1 (biochemical pActivity 5.42); BRD4 (biochemical pActivity 6.42; cellular pActivity 6.42)
PD216579: PLK1 (biochemical pActivity 5.46; cellular pActivity 5.53)
Poloxipan: PLK1 (biochemical pActivity 5.5); PLK3 (biochemical pActivity 5.52); PLK2 (biochemical pActivity 5.77)
PD172723: PLK1 (biochemical pActivity 5.61); BRD4 (biochemical pActivity 6.92; cellular pActivity 6.92)
PD172729: PLK1 (biochemical pActivity 5.67); BRD4 (biochemical pActivity 6.65; cellular pActivity 6.65)
Scytonemin: PLK1 (biochemical pActivity 5.7)
PD172745: PLK1 (biochemical pActivity 5.7); BRD4 (biochemical pActivity 6.59; cellular pActivity 6.59)
PD172743: PLK1 (biochemical pActivity 5.74); BRD4 (biochemical pActivity 6.18; cellular pActivity 6.18)
